Relations of Homo sapiens MGAT5 in curated interaction databases, through Pathway Commons

MGAT5 interacts with ALPP (BioGRID) [PMID 33961781]; ART3 (BioGRID) [PMID 26186194]; BRICD5 (BioGRID) [PMID 33961781]; C1QB (BioGRID) [PMID 33961781]; C1orf54 (BioGRID) [PMID 33961781]; C3orf52 (BioGRID) [PMID 33961781]; CCL3 (BioGRID) [PMID 33961781]; CEACAM8 (BioGRID) [PMID 33961781]; CFC1 (BioGRID) [PMID 33961781]; DNAJC3 (BioGRID) [PMID 33961781]; FIBIN (BioGRID) [PMID 33961781]; GAA (BioGRID) [PMID 33961781]; GPM6A (IntAct/BioGRID) [PMID 26186194, 28514442, 33961781]; HLA-E (IntAct/BioGRID) [PMID 26186194, 28514442, 33961781]; HM13 (BioGRID) [PMID 33961781]; HPN (BioGRID) [PMID 33961781]; HSPA5 (BioGRID) [PMID 33961781]; IL5RA (BioGRID) [PMID 33961781]; ISLR (BioGRID) [PMID 26186194]; LLCFC1 (BioGRID) [PMID 33961781]; LY86 (BioGRID) [PMID 33961781]; LYPD4 (BioGRID) [PMID 33961781]; LYZL1 (IntAct/BioGRID) [PMID 28514442, 33961781]; LYZL2 (IntAct/BioGRID) [PMID 28514442, 33961781]; MFAP4 (BioGRID) [PMID 33961781].
MGAT5 interacts with MFF (IntAct/BioGRID) [PMID 28514442, 33961781]; NIPAL1 (BioGRID) [PMID 33961781]; NRSN1 (BioGRID) [PMID 33961781]; NXPH3 (BioGRID) [PMID 33961781]; PDGFRA (BioGRID) [PMID 33961781]; PLAUR (IntAct/BioGRID) [PMID 26186194, 28514442, 33961781]; PRG2 (BioGRID) [PMID 33961781]; PTCH1 (IntAct/BioGRID) [PMID 26186194, 28514442, 33961781]; SCGB2A1 (BioGRID) [PMID 33961781]; SCGB2A2 (IntAct/BioGRID) [PMID 28514442, 33961781]; SCN4A (BioGRID) [PMID 33961781]; SDF2L1 (BioGRID) [PMID 33961781]; SFTPC (BioGRID) [PMID 33961781]; SLC39A12 (IntAct/BioGRID) [PMID 28514442, 33961781]; SLC39A4 (IntAct/BioGRID) [PMID 26186194, 28514442, 33961781]; SLC39A8 (IntAct/BioGRID) [PMID 28514442, 33961781]; SLC7A1 (IntAct/BioGRID) [PMID 28514442, 33961781]; SLC7A14 (BioGRID) [PMID 33961781]; TGOLN2 (BioGRID) [PMID 35696571]; TMEM106A (BioGRID) [PMID 33961781]; TMEM25 (IntAct/BioGRID) [PMID 26186194, 28514442, 33961781]; TMEM59 (BioGRID) [PMID 33961781]; TMPRSS13 (BioGRID) [PMID 33961781]; TRAC (IntAct/BioGRID) [PMID 26186194, 28514442, 33961781]; TRAV20 (BioGRID) [PMID 33961781].
MGAT5 interacts with TRIM25 (BioGRID) [PMID 29117863]; TRIM67 (BioGRID) [PMID 36215168]; VIRMA (BioGRID) [PMID 29507755].
MGAT5 is in a complex with SLC35A3 (CORUM) [PMID 25944901].